Halobacterium salinarum R1: curated Gene Ontology annotations
Source: UniProt-GOA
Evidence codes: EXP inferred from experiment; IDA direct assay; IMP mutant phenotype; IPI physical interaction; ISS sequence or structural similarity

aromatic amino acid biosynthetic process (biological process, GO:0009073)
- fba1 (Fructose-bisphosphate aldolase class 1): involved in, IDA PMID:25216252

carotene biosynthetic process (biological process, GO:0016120)
- crtY (Lycopene beta-cyclase): involved in, IDA PMID:12003928

glycerol metabolic process (biological process, GO:0006071)
- glpK (Glycerol kinase): involved in, ISS

retinal metabolic process (biological process, GO:0042574)
- crtY: involved in, IMP PMID:12003928

5'-3' RNA polymerase activity (molecular function, GO:0034062)
- rpo2C (DNA-directed RNA polymerase subunit Rpo2C): enables, ISS
- rpo2N (DNA-directed RNA polymerase subunit Rpo2N): enables, ISS

L-malate dehydrogenase (NAD+) activity (molecular function, GO:0030060)
- mdh (Malate dehydrogenase): enables, ISS

arginine:ornithine antiporter activity (molecular function, GO:0043858)
- arcD (Arginine/ornithine antiporter ArcD): enables, EXP PMID:18930051

fructose-bisphosphate aldolase activity (molecular function, GO:0004332)
- fba1: enables, IDA PMID:25216252

glycerol kinase activity (molecular function, GO:0004370)
- glpK: enables, ISS

lycopene beta cyclase activity (molecular function, GO:0045436)
- crtY: enables, IDA PMID:12003928

phosphoglycerol geranylgeranyltransferase activity (molecular function, GO:0047294)
- OE_1398R (Geranylgeranylglyceryl phosphate synthase): enables, EXP PMID:24684232

protein domain specific binding (molecular function, GO:0019904)
- bop (Bacteriorhodopsin): enables, IPI with UniProtKB:P05371 PMID:11570883

cytoplasm (cellular component, GO:0005737)
- rpo2C: located in, ISS
- rpo2N: located in, ISS
- cdrL (Transcriptional regulator CdrL): located in, ISS

plasma membrane (cellular component, GO:0005886)
- csg (Cell surface glycoprotein): located in, ISS
- arcD: located in, EXP PMID:18930051

proteasome core complex, alpha-subunit complex (cellular component, GO:0019773)
- psmA (Proteasome subunit alpha): part of, ISS
